Compound: PD052331
Species: Homo sapiens
Database: Probes & Drugs

Targets (7):
- KINA: biochemical pActivity 4.35
- MAPK1 (mitogen-activated protein kinase 1): biochemical pActivity 6.05
- MAPK14 (mitogen-activated protein kinase 14): biochemical pActivity 5.66
- PTGS1 (prostaglandin-endoperoxide synthase 1): cellular pActivity 6.18
- PTGS2 (prostaglandin-endoperoxide synthase 2): cellular pActivity 6.27
- SPO0F: biochemical pActivity 4.35
- TBXAS1 (thromboxane A synthase 1): cellular pActivity 5.31
